Compound: MEZLOCILLIN
Species: Homo sapiens
Database: DSigDB
Evidence: approved drug, PubChem bioassay activity

Targets (2):
- AR (androgen receptor): Potency 29.8493 uM
- ESR1 (estrogen receptor 1): Potency 11.8832 uM
